Organism: Homo sapiens
Source: Enrichr library Orphanet Augmented 2021
Set type: genes associated with a disease
Resource: http://www.orphadata.org/

Genes (101):
- CD151 (CD151 molecule (Raph blood group))
- INO80E (INO80 complex subunit E)
- SPATA20 (spermatogenesis associated 20)
- SH3GL1 (SH3 domain containing GRB2 like 1, endophilin A2)
- QSOX1 (quiescin sulfhydryl oxidase 1)
- SLC39A7 (solute carrier family 39 member 7)
- ERGIC1 (endoplasmic reticulum-golgi intermediate compartment 1)
- SLC38A10 (solute carrier family 38 member 10)
- TRAM2 (translocation associated membrane protein 2)
- NFE2L1 (NFE2 like bZIP transcription factor 1)
- ZBTB42 (zinc finger and BTB domain containing 42)
- FLNB (filamin B)
- TMEM184B (transmembrane protein 184B)
- ZFAND3 (zinc finger AN1-type containing 3)
- SDF4 (stromal cell derived factor 4)
- PXN (paxillin)
- PRKCSH (PRKCSH beta subunit of glucosidase II)
- CHPF2 (chondroitin polymerizing factor 2)
- OS9 (OS9 endoplasmic reticulum lectin)
- RRBP1 (ribosome binding protein 1)
- TBC1D9B (TBC1 domain family member 9B)
- POFUT1 (protein O-fucosyltransferase 1)
- MYO1C (myosin IC)
- CENPB (centromere protein B)
- PHC2 (polyhomeotic homolog 2)
- KIAA2013 (KIAA2013)
- SHC1 (SHC adaptor protein 1)
- RXRA (retinoid X receptor alpha)
- CANT1 (calcium activated nucleotidase 1)
- SEPTIN9 (septin 9)
- MGAT4B (alpha-1,3-mannosyl-glycoprotein 4-beta-N-acetylglucosaminyltransferase B)
- AP2A1 (adaptor related protein complex 2 subunit alpha 1)
- CHST14 (carbohydrate sulfotransferase 14)
- FAM120A (family with sequence similarity 120 member A)
- HDLBP (high density lipoprotein binding protein)
- ZDHHC5 (zDHHC palmitoyltransferase 5)
- VPS37C (VPS37C subunit of ESCRT-I)
- VAV2 (vav guanine nucleotide exchange factor 2)
- INPPL1 (inositol polyphosphate phosphatase like 1)
- MOGS (mannosyl-oligosaccharide glucosidase)
- EPN1 (epsin 1)
- KIF1C (kinesin family member 1C)
- PLOD1 (procollagen-lysine,2-oxoglutarate 5-dioxygenase 1)
- DLST (dihydrolipoamide S-succinyltransferase)
- MBOAT7 (membrane bound acylglycerophosphatidylinositol O-acyltransferase MBOAT7)
- U2AF2 (U2 small nuclear RNA auxiliary factor 2)
- MLLT1 (MLLT1 super elongation complex subunit)
- SLC2A4RG (SLC2A4 regulator)
- NADK (NAD kinase)
- KDELR1 (KDEL endoplasmic reticulum protein retention receptor 1)
- GRINA (glutamate ionotropic receptor NMDA type subunit associated protein 1)
- ZBTB7B (zinc finger and BTB domain containing 7B)
- POFUT2 (protein O-fucosyltransferase 2)
- CLPTM1L (CLPTM1 like)
- RNPEP (arginyl aminopeptidase)
- IL13RA1 (interleukin 13 receptor subunit alpha 1)
- AKT1 (AKT serine/threonine kinase 1)
- ADAM15 (ADAM metallopeptidase domain 15)
- ZDHHC7 (zDHHC palmitoyltransferase 7)
- SLC35C1 (solute carrier family 35 member C1)
- GNB2 (G protein subunit beta 2)
- TNFRSF1A (TNF receptor superfamily member 1A)
- GPR107 (G protein-coupled receptor 107)
- SSH3 (slingshot protein phosphatase 3)
- NAGLU (N-acetyl-alpha-glucosaminidase)
- PGAP6 (post-GPI attachment to proteins 6)
- LASP1 (LIM and SH3 protein 1)
- CTDSP1 (CTD small phosphatase 1)
- RAB1B (RAB1B, member RAS oncogene family)
- PLXNB2 (plexin B2)
- BCL9L (BCL9 like)
- SLC4A2 (solute carrier family 4 member 2)
- PSKH1 (protein serine kinase H1)
- NIBAN2 (niban apoptosis regulator 2)
- LAMP1 (lysosome associated membrane protein 1)
- COPG1 (coat protein complex I subunit gamma 1)
- MPZL1 (myelin protein zero like 1)
- GALNT2 (polypeptide N-acetylgalactosaminyltransferase 2)
- ACTN4 (actinin alpha 4)
- IL17RC (interleukin 17 receptor C)
- PLCB3 (phospholipase C beta 3)
- CKAP4 (cytoskeleton associated protein 4)
- SERINC2 (serine incorporator 2)
- CORO1B (coronin 1B)
- MAN1B1 (mannosidase alpha class 1B member 1)
- RGP1 (RGP1 partner of RAB6A GEF complex)
- FAM234A (family with sequence similarity 234 member A)
- NACC1 (nucleus accumbens associated 1)
- SEC61A1 (SEC61 translocon subunit alpha 1)
- TMEM214 (transmembrane protein 214)
- TXNDC5 (thioredoxin domain containing 5)
- SCYL1 (SCY1 like pseudokinase 1)
- SBNO2 (strawberry notch homolog 2)
- SNX33 (sorting nexin 33)
- RETSAT (retinol saturase)
- LRP10 (LDL receptor related protein 10)
- ERF (ETS2 repressor factor)
- CUEDC1 (CUE domain containing 1)
- PCNX3 (pecanex 3)
- NDST1 (N-deacetylase and N-sulfotransferase 1)
- GANAB (glucosidase II alpha subunit)

Set: Neurogenic arthrogryposis multiplex congenita ORPHA:1143
